Organism: Candida parapsilosis CDC317
Source: Gene Ontology annotations
Aspect: biological process
Evidence codes: IEA electronic annotation

Genes annotated directly (1):
- CPAR2_212100 (Zn(2+) transporter): acts upstream of or within, IEA

GO term: zinc ion import into endoplasmic reticulum
The directed import of zinc(2+) from the cytosol, across the endoplasmic reticulum membrane, into the endoplasmic reticulum.
Identifier: GO:0140209
Synonyms: zinc ion import across endoplasmic reticulum; zinc ion import into ER; zinc(2+) import across endoplasmic reticulum; zinc(2+) import into endoplasmic reticulum
Parent terms: is a cytosol to endoplasmic reticulum transport; is a zinc ion import into organelle
